# RARB (retinoic acid receptor beta)

Organism: Homo sapiens
Source: ChIP-Atlas target genes
Method: ChIP-seq peaks within 1 kb of the transcription start site, averaged over public experiments; at most 1,000 genes are listed

Genes ranked by mean peak score (276):
WDR74, SIRT4, DNAJB4, MTRNR2L2, C12orf57, MTRNR2L8, POLDIP3, H2BC5, TTI2, PDE12, H1-4, CCDC80, SAV1, H1-2, NPAS4, HEXIM1, DHRS3, H4C5, P4HB, RARB, PARP2, SETD5, ZBTB4, POLR2A, PPP6R3,
ZC3H10, SCRIB, POLG2, TYW2, CSKMT, C11orf98, CD68, PLEKHG2, FLOT1, THOC6, RRAS, HCFC1R1, H2BC4, H2AC6, H3C15, H3C14, H2AC19, H2AC18, H2BC11, H2AC11, DAGLB, SNAPC5, SCAF1, ZNF574, ZCWPW1,
NDUFS7, MEPCE, ARID4A, H3C13, H2BC18, KRABD2, TAGLN2, MPND, SPAG9, TLCD2, ALDH3B1, DYRK1B, NAT10, RBKS, BABAM2, GBA1, SACK1E, LEKR1, H4C2, RBBP5, PPIA, TAF1D, BKGD, SCAMP3, POLD1,
DENND3, NEURL2, CTSA, H4C16, CYRIB, NUF2, SLC7A5, PPP1R15A, POLR3E, LSMEM1, FAAP24, CEP89, POLR2J3, FGL1, IFT56, SNRPA, ACTMAP, H4C8, SRSF7, SECISBP2, TSLIG1, RBBP4, H2BC21, H2AC20, H3C2,
H1-3, USP17L5, USP17L30, USP17L29, USP17L28, USP17L27, USP17L26, USP17L25, USP17L24, TM4SF4, BMAL1, ATP6V0E2, WDR81, SSBP1, MYL6, CHMP2A, H4C3, TRAF3IP3, KIF27, GABARAPL1, CXXC1, SF3A3, ANXA2, COPS4, HES4,
GFOD1, USP3, KANSL3, HTR5A, NUMBL, STX6, STK25, MLF2, SAMD9L, RNF207, COX16, ZNF34, MDM4, MORF4L1, DOLPP1, RPL23, IMPDH2, C19orf12, SCNM1, LYSMD1, PPP6R1, STAT6, GARIN5B, NXT1, TBL1X,
RCCD1, KPNA7, EIF2D, MRPS18B, RPL38, KAT5, ZC3H4, RPL36A-HNRNPH2, RPL36A, BTK, MRPL45, FMO4, ECT2, NR4A1, BMS1, WDR7, CNOT1, WDR11, RNH1, DSTN, BFSP1, NR1H2, KGD4, RMND1, CELSR3,
DCPH1, ZC3HC1, SUMF2, SMG8, DRG2, ABCA7, TMBIM4, FASTKD4, PRDX1, NFE2L1, KPNB1, FIBP, CDK12, CCDC85B, CCDC97, ZNF565, ZNF146, UBB, H2AC21, BRCA1, ZNF335, GRAMD2A, CSE1L, FAM53C, CDC25C,
TNPO3, SLC45A4, EDC4, DYNC2I2, CYB5R4, KMT2E, GTF2H4, TXNRD1, ENTREP3, ZNF181, LENG9, PYDC5, IFI16, ZKSCAN5, MAZ, SLC25A35, ZBTB45, WRAP53, TP53, NFX1, GPRC5A, THUMPD3, RNF225, PAXBP1, CLCF1,
SKAP2, POLR1H, WDR24, CALM2, TRIP4, RBM3, INO80C, DSTYK, TSSC4, FAM133B, COQ7, THG1L, OTUD7B, FIS1, EIF1, DHPS, CAPN2, RFX3, NARF, KPTN, CPPED1, ATG101, MRPS23, EIF4A1, SMG7,
ARIH1, UNKL, SRFBP1, H2BC12, H2AC12, ATAT1, TMBIM6, TLCD1, SNRPE, ZNF598, SCYL3, KHDC4, DARS1, SLC51B, DNAJB14, ALDH3A2, BABAM1, POFUT4, RBM28, FBXW2, RASGRP3, AXDND1, MRPL24, FNBP4, PTGS2,
ATP7A
